Organism: Xenopus laevis
Source: Gene Ontology annotations
Aspect: molecular function
Evidence codes: IEA electronic annotation; ISS sequence or structural similarity

Genes annotated directly (3):
- ing3.L (inhibitor of growth family member 3 L homeolog): contributes to, ISS
- naa40.S (N(alpha)-acetyltransferase 40, NatD catalytic subunit S homeolog): enables, IEA
- naa40.L (N(alpha)-acetyltransferase 40, NatD catalytic subunit L homeolog): enables, IEA; ISS

GO term: histone H2A acetyltransferase activity
Catalysis of the reaction: acetyl-CoA + histone H2A L-lysine = CoA + histone H2A N6-acetyl-L-lysine.
Identifier: GO:0043998
Synonyms: H2A histone acetylase activity; H2A histone acetyltransferase activity; H2A histone lysine N-acetyltransferase activity
Parent terms: is a histone acetyltransferase activity
